Organism: Schizosaccharomyces pombe
Source: PomBase single-locus phenotype annotations

Genes whose perturbation gives this phenotype (1):
- pdk1 (serine/threonine protein kinase Ppk21/Pdk1): pdk1delta (deletion, microscopy) PMID:15857958

Phenotype: increased number of cells with astral spindle microtubules
A cell population phenotype in which astral microtubules are present in a greater than normal proportion of the cells that have mitotic spindles.
Identifier: FYPO:0004087
Synonyms: increased fraction of cells with spindles with astral microtubules; increased fraction of spindles with astral microtubules; increased number of cells with spindles with astral microtubules; increased number of spindles with astral microtubules
Parent terms: is a cell population phenotype; is a abnormal phenotype
